Organism: Homo sapiens
Source: Rat Genome Database disease ontology annotations
Evidence codes: EXP inferred from experiment; IAGP association of genotype and phenotype

Genes annotated directly (1):
- PDE11A (phosphodiesterase 11A): EXP from CTD; IAGP from ClinVar; IAGP from OMIM; 3 more

Disease: primary pigmented nodular adrenocortical disease 2
A primary pigmented nodular adrenocortical disease that has material basis in heterozygous mutation in the PDE11A gene on chromosome 2q31.2.
Identifier: DOID:0070547
Synonyms: adrenal Cushing syndrome, due to PPNAD2; Pigmented Micronodular Adrenocortical Disease, Primary, 2; PPNAD2
Parent terms: is a autosomal dominant disease; is a primary pigmented nodular adrenocortical disease
